sensory neuropathy
Homo sapiens, Harmonizome dataset HPO Gene-Disease Associations

A peripheral neuropathy that involves damage to nerves of the peripheral nervous system. (Human Disease Ontology, DOID_2491)

Link: http://compbio.charite.de/hpoweb/showterm?id=HP:0000763
Set type: phenotype
Association: gene-phenotype associations by mapping disease genes to disease phenotypes
Measurement: association by data aggregation

Genes (96):
DNASE1L3, JAK2, NOD2, MT-TF, ALAD, HLA-DPB1, GLA, NAGA, SPG11, CTSC, MT-ND6, MT-ND1, PMS2, RNF170, SCN4A, RAB7A, SEPTIN9, PMP22, MT-CO3, ATL1, MSH6, GAN, DNMT1, MT-CO1, GBE1,
MT-TH, MTHFR, CBLIF, IL23R, FGF14, MT-TL1, C4A, LYST, KCNQ3, MT-ND4, TWNK, TNFRSF1A, AIFM1, CACNA1A, MT-TS2, APP, SH2B3, MFN2, SPTLC1, LIFR, SPTLC2, CCT5, TP53, COMP, KCNQ2,
TLR4, VPS13A, MSH2, MPL, MT-ND5, TNXB, AMN, PRRT2, CASR, CUBN, SLC12A6, MT-TQ, PRICKLE1, HINT1, GJC2, ATXN8, HBB, HLA-B, THPO, IL12RB2, POLG, SLC12A1, SCN2A, STAT4, FMR1,
TET2, CTLA4, PTPN22, GNA11, ATL3, MEFV, AR, MLH1, CALR, PRTN3, FXN, KCNJ1, AIP, SLC12A3, ATXN8OS, MT-TW, IL10, SLC2A1, MT-CO2, HMBS, MT-TS1
